Organism: Homo sapiens
Source: ChEA3 tissue library, breast
Content: genes co-expressed with the factor in samples of this tissue

Co-expressed genes (300):
KIAA1586, ATE1, RBM45, ZNF718, COPS4, C3orf38, XRCC4, LYSMD3, PCGF1, MAD2L1BP, ZC3H11B, RAB5CP2, ZNF18, VAMP7, ZNF222, NT5C3AP1, SAXO6, OR7E109P, MDP1, ABCA11P, PDE6D, SETD9, RP11-478C6.6, TUBAP1, DCLRE1A,
TADA1, NIPSNAP3A, CTC-487M23.8, SSX2IP, GON7, PRIMPOL, PCMT1, ERCC3, GSTA12P, AC068533.7, PARP4P3, SIGLEC27P, IPO11, DNAAF19, RNF6, NXT2, RP11-111K18.1, RAD17, POLR2G, ZNF410, GSKIP, GET1, C2orf76, RP11-206L10.8, EXOC6,
ATPSCKMT, SRSF10, ELOVL7, TPRKB, RPL23AP25, WASHC3, POC5, TBC1D13, TMEM60, HEATR9, ZBTB14, AD000671.6, ARMC8, STMN1P1, ARMCX5, ZNF367, RNF34, PMS2P4, H3P16, OR5BT1P, VBP1, COMMD10, CTC-312O10.2, PRH1, ABRAXAS2,
SWI5, RPL7AP2, RP3-399J4.1, NEDD1, TRAPPC6B, SHLD3, LYPLAL1, MADD, HNRNPLL, RAE1, LIMS3, HNRNPA1P16, GTF3C6, XXBAC-BPG32J3.20, ZRANB1, ALG1L6P, NDUFAF4, RCHY1, RP11-717K11.2, CUTC, PRUNE1, AC079809.2, ABHD13, NIF3L1, ORC5,
CGGBP1, CHD1L, RP11-320A16.1, DROSHA, RP11-430A19.2, RP11-550F7.1, RP5-884M20.4, SCFD1, SNX2, TP53TG3D, EIF5A2P1, TMX1, KIF2A, C6orf62, ARMCX6, PCNP, PRPSAP2, PPP1R2P1, TAGLN2P1, ZNF146, TRBV28, ASNSD1, BABAM2, RBM4, CTB-179I1.1,
ZNF311, VTA1, THAP9, SLC25A15, RPAP3, RP11-76H14.2, RP11-54I5.1, TSTD3P, ADAM22, ZNF823, SKP1, RP11-599B13.6, ALG10, AP000889.1, SNAPC5P1, SLC35A1, TRIP4, PPIAP30, TSSK6, TMEM88, ZNF833P, ATG4A, CTD-3092A11.3, CGRRF1, CRBN,
PPP2R3C, RP11-578C11.2, MIER3, CTD-2182N23.1, RP4-730K3.3, RP11-474C8.3, RP11-423E7.1, PEX3, PAIP2, RFESD, H1-12P, GSTA6P, MYL12A, OR2Z1, IGKV1D-43, ACY3, RP11-55K22.2, RPL37AP1, ZFAND1, INTS4P2, ZNF181, RARRES2P1, VDAC3, LRRC37A6P, EIF4A1P8,
STXBP3, PARPBP, TRAPPC13, STK26, DPCD, RP11-390P2.2, PPM1A, PIP4P1, UQCRHP2, MED7, DAD1, UMAD1, PRELID3BP7, ZCWPW1, SUSD1, RARS2, GLYATL1P2, DCK, WDR44, H1-6, HEXIM2, GYS1, TRIM40, H4C9, MSANTD3-TMEFF1,
OR2W3, PGBD4P1, RP11-320L11.2, VTI1B, LZIC, GABARAPL2, CFAP161, HAT1, FASTKD3, RP11-142C4.5, LLFOS-48D6.2, ITGB1BP1, CAAP1, RP11-195C7.3, OR5P1P, HNRNPA1P24, H4C15, TBC1D23, AC006116.27, PIGF, SCGB1C1, AC010547.9, SLF1, ASF1A, MTPN,
NT5M, VRK1, NCOA4, AP5M1, RMC1, AC093616.4, BECN1, BEX3, GPHRB, FAM30B, TEC, TBPL1, CLEC1B, CNST, CFAP210, PIP4P2, RP11-27I1.4, MORC1, SETD3, RAB28, RP4-612C19.2, TRIQK, NIPSNAP3B, RRM2P3, HNRNPA1P64,
RAB4A, NUDT12, MOB1A, RAB9B, ZBTB9, TRBV5-5, ATG101, DCUN1D1, VN1R110P, MKKS, ACP1, HACL1, SHLD1, RAB27B, PDCD10, GNA13, DNAJC9, KLHL12, USP39, CRYL1, MRFAP1, DHX40P1, BLOC1S5, GMPR, ARL2-SNX15,
ENPP7P5, DAMA-236L13.19, TXNDC9, TXNL4B, LRRC37A16P, MTND2P21, MPL, OIP5, ARL15, ORC3, SHOC2, DCP2, SNURF, UIMC1, NT5C3A, TDP2, TRIAP1, ELAC1, RWDD3, SMG8, CTD-2021K4.1, VPS45, RP1, SCGB1C2, TBK1

Transcription factor: ZNF30 (zinc finger protein 30)
